lymph gland derived hemocyte
Drosophila melanogaster, Alliance of Genome Resources curated wild-type expression

Hemocyte that is produced in the lymph glands. These hemocytes are released into circulation at the end of third larval instar and at the onset of metamorphosis, and contribute to the pupal and adult hemocyte population.

Identifier: FBbt:00005917
Synonyms: lymph gland derived haemocyte
Parent terms: is a hemocyte; is a trunk mesoderm derivative

Genes expressed here (5):
- tup (tailup): (embryonic stage 16, immunohistochemistry) PMID:17371844
- He (Hemese): (second instar larval stage, immunohistochemistry) PMID:15857916
- Hml (Hemolectin): (third instar larval stage, in situ reporter) PMID:19460351; (second instar larval stage, in situ reporter) PMID:19460351
- ush (u-shaped): (larval stage, immunohistochemistry) PMID:11404479
- eater (eater): (pharate adult stage P12(i), in situ reporter); (pharate adult stage P12, in situ reporter); 29 more
